Organism: Homo sapiens
Source: Enrichr library Jensen DISEASES Curated 2025
Set type: genes associated with a disease
Resource: http://diseases.jensenlab.org/

Genes (13):
- PEX14 (peroxisomal biogenesis factor 14)
- PEX12 (peroxisomal biogenesis factor 12)
- PEX11B (peroxisomal biogenesis factor 11 beta)
- PEX6 (peroxisomal biogenesis factor 6)
- PEX3 (peroxisomal biogenesis factor 3)
- PEX1 (peroxisomal biogenesis factor 1)
- PEX2 (peroxisomal biogenesis factor 2)
- PEX5 (peroxisomal biogenesis factor 5)
- PEX16 (peroxisomal biogenesis factor 16)
- PEX26 (peroxisomal biogenesis factor 26)
- PEX10 (peroxisomal biogenesis factor 10)
- PEX13 (peroxisomal biogenesis factor 13)
- PEX19 (peroxisomal biogenesis factor 19)

Gene set: ZELLWEGER SYNDROME
